cancer angiogenesis
Homo sapiens, DisGeNET, all sources

UMLS: C1536999
Class: Neoplastic Process

Score 0.1 to 0.3 (1):
- VEGFA (vascular endothelial growth factor A)

Score below 0.1, mostly text-mined (43):
KDR, ANPEP, HIF1A, PIK3CA, PIK3CB, PIK3CD, PIK3CG, RAC1, SETD2, MALAT1, AR, CDK8, CYP1B1, EPS15, F3, FLT1, FLT4, ITGAX, KCNH2, MMP2, MMP9, MSN, PIGF, RARRES2, CCL2,
TACR1, TIAM1, TNF, TRAF6, ITGA10, NET1, EHD1, VASH1, RBMS3, TREM1, ANLN, DLL4, XAF1, SEMA4A, MIR137, MIR155, MIR210, MIR320A
